Organism: Mus musculus
Source: DIANA-TarBase v9

Targets supported by HITS-CLIP (3):
Syt11, Foxo3, Nfil3

microRNA: mmu-miR-3086-3p
